GO term: Fc-gamma receptor III complex
Species: Mus musculus
Database: Gene Ontology annotations
Description: A protein complex composed of an Fc-gamma RIII alpha chain and an Fc-epsilon RI gamma chain dimer with or without an Fc-epsilon RI beta chain and additional signaling components. The complex functions primarily as an activating receptor for IgG.
Identifier: GO:0033001
Synonyms: FcgRIII complex
Parent terms: is a Fc receptor complex
Aspect: cellular component
Evidence codes: IBA biological aspect of ancestor; IEA electronic annotation; ISO sequence orthology; ISS sequence or structural similarity

Genes annotated directly (3):
- Cd247 (CD247 antigen): part of, ISS; ISO
- Fcer1g (Fc receptor, IgE, high affinity I, gamma polypeptide): part of, IBA; ISO; IEA
- Fcgr4 (Fc receptor, IgG, low affinity IV): part of, ISO
